cellular component assembly involved in morphogenesis
Homo sapiens, Harmonizome dataset GO Biological Process Annotations

The cellular component assembly that is part of the initial shaping of the component during its developmental progression. (Gene Ontology, GO_0010927)

Link: http://amigo.geneontology.org/amigo/term/GO:0010927
Set type: biological process
Association: gene-biological process associations from curated gene annotations
Measurement: association by literature curation

Genes (196):
CD9, TTN, IFT46, PCNT, IFT20, CEP89, NME5, MYH6, DZIP1L, BBS10, PMP22, CEP162, AHI1, FOXJ1, CEP83, TXNDC8, TCTN2, CAPN3, TTLL3, DYNC2H1, PLA2G3, ERCC2, TTLL1, ZPBP2, DNAAF11,
MYH10, GPC1, IFT70A, ABLIM3, TTC8, TMOD3, ABLIM1, INTU, NECTIN2, TMF1, TTLL5, WDPCP, RPGRIP1L, CNTNAP1, C2CD3, TCAP, RSPH9, FNBP1L, IFT70B, B9D1, DICER1, TMOD1, DYNC2LI1, CEP250, CC2D2A,
ONECUT1, SPEF2, LMOD2, SSX2IP, KIF3A, TPGS1, CELSR2, BBS4, TMEM237, IFT57, TMOD2, CEP41, FHOD3, PALS1, TMEM231, CEP164, SRF, NFASC, RAB23, JHY, CCDC28B, ARL13B, OBSL1, IFT122, SPACA1,
ACTR2, GNPAT, FABP9, FUZ, KNL1, MKKS, CEP20, FLNA, BBS9, TMEM67, BBIP1, MYLK3, CPLANE2, MTMR2, CCNO, ANK2, PDGFRA, IFT80, NCMAP, RFX3, FAM161A, UGT8, CFAP46, KLHL41, RP1,
STK36, IFT81, PCM1, BBS2, LMOD1, PROX1, SEC23IP, RSPH4A, CFAP74, IFT172, DNAAF3, CFLAR, MYOZ1, NEK1, LMOD3, BBS7, AK7, B9D2, ATP6V1D, RAB8B, OFD1, IFT56, MEF2A, SCLT1, MKS1,
IHH, NKX2-5, ONECUT2, ATP6V0D1, LAMA5, PAFAH1B1, POC1B, WDR19, SNX10, RPGR, MYH11, SPAG16, CELSR3, DNAAF1, IQCB1, TMEM107, KIF24, PKHD1, ILK, FBF1, EPB41L3, VANGL2, SEPTIN2, WDR35, CILK1,
ZMYND10, ARL6, AGFG1, PDGFRB, E2F4, CEP290, FIG4, TMOD4, RAB1A, TBPL1, CEP126, BBOF1, OCRL, NEURL1, TMEM138, RAB8A, MCIDAS, BBS5, TMEM216, CSRP3, TLR2, TTBK2, IFT38, CFAP263, MYL2,
HYDIN, ACTC1, TMEM17, IFT88, TBC1D20, IFT74, IFT54, PIKFYVE, BBS1, KIF27, KIAA0586, UBE2B, IFT25, RSPH1, RAB17, IFT140, TENM4, DNAI2, ZPBP, RFX4, DZIP1
